Organism: Rattus norvegicus
Source: Rat Genome Database disease ontology annotations
Evidence codes: ISO sequence orthology

Genes annotated directly (1):
- Kcne2 (potassium voltage-gated channel subfamily E regulatory subunit 2): ISO from CTD; ISO from OMIM

Disease: familial atrial fibrillation 4
A familial atrial fibrillation that has material basis in heterozygous mutation in the KCNE2 gene on chromosome 21q22.11.
Identifier: DOID:0061373
Synonyms: ATFB4
Parent terms: is a familial atrial fibrillation; is a autosomal dominant disease
